GO term: high-affinity L-glutamate transmembrane transporter activity
Species: Mus musculus
Database: Gene Ontology annotations
Description: Enables the transfer of glutamate from one side of a membrane to the other. In high-affinity transport the transporter is able to bind the solute even if it is only present at very low concentrations.
Identifier: GO:0005314
Parent terms: is a L-glutamate transmembrane transporter activity; is a glutamate:sodium symporter activity
Aspect: molecular function
Evidence codes: IDA direct assay; IEA electronic annotation; IMP mutant phenotype; ISO sequence orthology; ISS sequence or structural similarity

Genes annotated directly (4):
- Slc1a1 (solute carrier family 1 (neuronal/epithelial high affinity glutamate transporter, system Xag), member 1): enables, ISS; IEA; ISO
- Slc1a2 (solute carrier family 1 (glial high affinity glutamate transporter), member 2): enables, IDA PMID:9373176; ISO; IEA
- Slc1a3 (solute carrier family 1 (glial high affinity glutamate transporter), member 3): enables, IDA PMID:14723703; IMP PMID:15390100; IDA PMID:7903437; ISO; 1 more
- Slc1a6 (solute carrier family 1 (high affinity aspartate/glutamate transporter), member 6): enables, ISS; ISO
